# familial restrictive cardiomyopathy 3

Organism: Drosophila melanogaster
Source: Alliance of Genome Resources disease annotations
Evidence codes: IEA electronic annotation

A restrictive cardiomyopathy that has material basis in heterozygous mutation in the TNNT2 gene on chromosome 1q32.1.

Associated genes (1):
- up (upheld): implicated via orthology, IEA based on TNNT2 (Hsa)

Identifier: DOID:0111427
Synonyms: RCM3; restrictive cardiomyopathy 3
Parent terms: is a restrictive cardiomyopathy
